ZBTB6 (zinc finger and BTB domain containing 6)
Homo sapiens, ChEA3, GTEx co-expression library

Content: the 300 genes whose expression follows the factor's most closely across GTEx samples

Co-expressed genes (300):
ABRAXAS2, SMG8, FASTKD3, CENPBD1P, KBTBD4, RIOK2, MTERF1, DBR1, C5orf22, THAP1, UTP23, BCDIN3D, ZNF619, VTA1, MED1, RAMAC, CHAMP1, SMCR8, EXOC8, GTF2E1, AP4E1, ZBTB24, TRMT10C, LCMT2, SPTY2D1,
COA7, ZNF805, WDR89, KLHL28, VCPIP1, GTPBP10, RBBP5, MRM2, CRNKL1, RPUSD2, CPSF2, TNPO3, METTL18, ZNF557, PGBD4, ALKBH8, SIKE1, NOL11, KRR1, RPAP3, ZNF45, PARS2, ZNF79, SLC7A6OS, ZNF155,
NIF3L1, TGS1, ALG11, POMK, SLC25A46, SLC30A6, NUFIP1, RMI1, DDX6, BRCC3, BRF2, WDCP, PPP1R8, MYNN, NKAPD1, ASB7, YTHDF3, MED6, PALB2, MRPL44, HPS6, SMG1P6, VPS26C, TRMT61B, FBXO48,
BLOC1S4, DDX28, ZNF485, METTL2A, ATF1, PARG, MED18, ZSCAN21, MARS2, ZCCHC4, TYW2, ZNF383, PRPF18, ZNF770, OBI1, TMEM186, SPRTN, ZNF225, POLR2B, KTI12, POLR1F, ZNF669, KLHL27, ZNF674, ZNF778,
ZCCHC10, TRIAP1, KCTD18, RNF6, RNASEH1, ZNF845, NOP9, CBLL1, TIGAR, ZNF180, CLP1, CNOT7, MAP10, TBCC, ZBTB11, UTP3, TEFM, KIAA1143, FASTKD5, MAD2L1BP, APOOL, ZNF134, CSTF1, MOCS3, NUP37,
TIPRL, ZNF416, UTP15, NIFK, TRMT6, YARS2, LLPH, LCORL, MCPH1, CEBPZ, ZNF322, ZSWIM1, TSR1, ZNF197, TCEANC2, GNL3L, UFSP1, PHF5A, NANP, PDE12, ICE1, FERRY3, SHQ1, CCNJ, ASNSD1,
UBE4A, EXO5, NME6, MFAP1, SRFBP1, TXNDC9, CUL5, PEX12, GTF2H2C, AIRIM, C8orf76, CDC40, PYROXD1, LACTB, CTR9, ZNF41, FAM133B, ANAPC1, MED20, PLAA, TRIM32, CHUK, TRMT10A, CCDC43, UBE3C,
CEP20, DHX33, NAA15, IGF2R, TBK1, WDR12, ZBTB3, TFB2M, MEMO1, OTUD6B, ZNF623, RANBP6, HAUS2, ZNF699, VRK2, MTX3, UEVLD, QNG1, WAPL, USP10, TWNK, UBA3, CDV3, ZNF84, POLR1G,
METTL15, CSTF2T, DNAJC24, PCGF6, MTDH, TIRAP, ZNF530, SERPINE3, DNAAF2, NUDT19, ALKBH1, MPHOSPH10, PUDP, LSM12, YME1L1, WDR3, NIPA2, FSAF1, ZNF830, FASTKD2, DCLRE1A, PRMT5, NAA50, CHAC2, MAVS,
RRP15, AIMP1, USF3, KICS2, PTCD2, GEMIN2, DHX29, USP9X, GUF1, WASHC5, KNOP1, METTL13, TMEM69, METTL2B, ZNF501, CSNK2A1, PGGT1B, PET117, WDR36, PHAX, ALG10, OGFOD1, QRSL1, CASP3, RNF111,
CDC5L, API5, ZNF480, NOP14, LYSMD3, ZNF490, USP38, RMP64, NARS2, GATC, SRR, MED31, EPRS1, DDX59, GTF3C3, SLC9A7, ABCE1, EIF3A, ZNF773, CWC22, TIMM29, BECN1, ZNF407-AS1, GTF2H3, TANK,
INTS12, PPP6C, MSH3, ZNF749, TTC33, AFG2B, MAIP1, C18orf21, MAK16, WDR43, DENR, TSLIG2, BOLA2, GIN1, NSMAF, ZNF765, POLE3, ALG10B, C6orf120, HGH1, ZSCAN20, MAPKAPK5-AS1, KPNA1, UQCC4, PTRH2
